# striatal medium spiny neuron differentiation (GO:0021773)

Organism: Mus musculus
Source: miEAA, GO Annotations indirect mature

microRNAs (17):
mmu-miR-3093-5p, mmu-miR-195a-5p, mmu-miR-7b-5p, mmu-miR-129-5p, mmu-miR-15b-5p, mmu-miR-497a-5p, mmu-miR-3102-3p, mmu-miR-16-5p, mmu-miR-15a-5p, mmu-miR-743a-3p, mmu-miR-30a-5p, mmu-miR-1264-3p, mmu-miR-322-5p, mmu-miR-1907, mmu-miR-503-5p, mmu-miR-374b-5p, mmu-miR-743b-3p
